Organism: Homo sapiens
Source: Human Reference Atlas ASCT+B tables
Organ: peripheral nervous system
References: Giaid (1989) https://doi.org/10.1073/pnas.86.19.7634; https://doi.org/10.1073/pnas.86.19.7634; Haberberger (2019) https://doi.org/10.3389/fncel.2019.00271; https://doi.org/10.3389/fncel.2019.002711

Protein markers (1):
EDN1

Cell type: sacral dorsal root ganglion Endothelin 1 neuron, peripheral nervous system
Located in: Sacral dorsal root ganglion
